GO term: RNA export from nucleus
Species: Homo sapiens
Database: Gene Ontology annotations
Description: The directed movement of RNA from the nucleus to the cytoplasm.
Identifier: GO:0006405
Synonyms: RNA export from cell nucleus; RNA export out of nucleus; RNA transport from nucleus to cytoplasm; RNA-nucleus export
Parent terms: is a RNA transport; is a nuclear export
Child terms with annotated genes: mRNA export from nucleus (71); snRNA export from nucleus (4); tRNA export from nucleus (2); pre-miRNA export from nucleus (2)
Aspect: biological process
Evidence codes: IBA biological aspect of ancestor; IC inferred by curator; IDA direct assay; IMP mutant phenotype; TAS traceable author statement

Genes annotated directly (6):
- RBM33 (RNA binding motif protein 33): involved in, IDA PMID:35589130
- DDX39B (DExD-box helicase 39B): involved in, TAS
- ALYREF (Aly/REF export factor): involved in, IDA PMID:28418038
- DDX39A (DExD-box helicase 39A): involved in, TAS
- HNRNPA1 (heterogeneous nuclear ribonucleoprotein A1): involved in, IC PMID:8521471
- TPR (translocated promoter region, nuclear basket protein): involved in, IMP PMID:11952838

Genes annotated directly: involved in, IBA (13):
- NUP62 (nucleoporin 62)
- NUP155 (nucleoporin 155)
- NUP188 (nucleoporin 188)
- NUP98 (nucleoporin 98 and 96 precursor)
- POM121B (POM121 transmembrane nucleoporin B (pseudogene))
- NUP214 (nucleoporin 214)
- NPAP1 (nuclear pore associated protein 1)
- RAE1 (ribonucleic acid export 1)
- POM121C (POM121 transmembrane nucleoporin C)
- POM121 (POM121 transmembrane nucleoporin)
- POM121L2 (POM121 transmembrane nucleoporin like 2)
- XPO5 (exportin 5)
- NUP153 (nucleoporin 153)

Further genes annotated to more specific terms (68):
AGFG1, CASC3, CETN2, CETN3, CHTOP, DDX19A, DDX19B, DDX25, EIF4A3, EIF4E, ENY2, ERH, ERVK-6, FMR1, FYTTD1, GLE1, HNRNPA2B1, IWS1, LUZP4, MAGOH, MAGOHB, MCM3AP, NCBP1, NCBP2, NCBP2L,
NCBP3, NUP107, NUP133, NUP160, NUP85, NUP88, NUP93, NXF1, NXF2, NXF3, NXF5, NXT1, NXT2, PABPN1, PCID2, PHAX, POLDIP3, RAN, RBM15B, RBM8A, SARNP, SEM1, SMG1, SMG5, SMG6,
SMG7, SRSF3, SSB, THOC1, THOC2, THOC3, THOC5, THOC6, THOC7, UPF1, UPF2, XPO1, XPOT, YTHDC1, ZC3H11A, ZC3H11B, ZC3H11C, ZC3H11D
